Organism: Homo sapiens
Source: Harmonizome dataset PFOCR Pathway Figure Associations 2024
Set type: pathway
Association: protein-pathway associations extracted from figures in published literature
Measurement: association by literature curation

Genes (12):
LCK BIK PLCG2 BLNK HCK DOK3 MTOR SYK LYN CD72 BTK FYN

Set: PMC3063577__F2
Simplified diagram showing some of the identified BCR pathway members (Pathway Figure Optical Character Recognition, )
Study: PMC3063577
Link: https://pfocr.wikipathways.org/figures/PMC3063577__F2.html
